GPI anchor remodelling
Homo sapiens, Gene Ontology annotations

Any process leading to the modification of the GPI-anchor after its transfer and attachment to a protein.

Identifier: GO:0120574
Parent terms: is a protein maturation; part of GPI anchored protein biosynthesis
Aspect: biological process
Evidence codes: IMP mutant phenotype; ISS sequence or structural similarity

Genes annotated directly (3):
- MPPE1 (metallophosphoesterase 1): involved in, ISS
- PGAP2 (post-GPI attachment to proteins 2): involved in, ISS
- PGAP3 (post-GPI attachment to proteins phospholipase 3): involved in, IMP PMID:17021251; IMP PMID:24439110
